Gene list: norethindrone acetate
Species: Homo sapiens
Database: Harmonizome dataset CTD Gene-Chemical Interactions
Link: http://ctdbase.org/detail.go?type=chem&acc=C024262
Set type: chemical
Association: gene-chemical associations by manual literature curation
Measurement: association by literature curation

Genes (10):
- CCL5 (C-C motif chemokine ligand 5)
- CRP (C-reactive protein)
- F7 (coagulation factor VII)
- LHB (luteinizing hormone subunit beta)
- PGR (progesterone receptor)
- PLAT (plasminogen activator, tissue type)
- SERPINC1 (serpin family C member 1)
- SERPINE1 (serpin family E member 1)
- TFPI (tissue factor pathway inhibitor)
- VCAM1 (vascular cell adhesion molecule 1)
